Organism: Homo sapiens
Source: miEAA, GO Annotations indirect mature

microRNAs (161):
hsa-let-7a-2-3p, hsa-let-7a-5p, hsa-let-7b-5p, hsa-let-7c-3p, hsa-let-7c-5p, hsa-let-7d-5p, hsa-let-7e-5p, hsa-let-7f-5p, hsa-let-7g-3p, hsa-let-7g-5p, hsa-let-7i-5p, hsa-miR-106a-5p, hsa-miR-107, hsa-miR-10a-3p, hsa-miR-1238-3p, hsa-miR-1244, hsa-miR-1245b-3p, hsa-miR-1252-3p, hsa-miR-125b-5p, hsa-miR-126-5p, hsa-miR-1273h-5p, hsa-miR-1296-3p, hsa-miR-1297, hsa-miR-1304-5p, hsa-miR-142-3p,
hsa-miR-145-5p, hsa-miR-154-5p, hsa-miR-15a-5p, hsa-miR-16-1-3p, hsa-miR-16-5p, hsa-miR-17-3p, hsa-miR-181a-5p, hsa-miR-181b-5p, hsa-miR-181c-5p, hsa-miR-181d-5p, hsa-miR-183-3p, hsa-miR-185-5p, hsa-miR-193b-3p, hsa-miR-194-5p, hsa-miR-196a-5p, hsa-miR-196b-5p, hsa-miR-19a-5p, hsa-miR-19b-1-5p, hsa-miR-19b-2-5p, hsa-miR-202-3p, hsa-miR-204-5p, hsa-miR-2052, hsa-miR-218-5p, hsa-miR-219a-5p, hsa-miR-222-5p,
hsa-miR-23b-3p, hsa-miR-24-3p, hsa-miR-25-3p, hsa-miR-26a-5p, hsa-miR-26b-5p, hsa-miR-29b-3p, hsa-miR-30a-3p, hsa-miR-30b-3p, hsa-miR-30c-1-3p, hsa-miR-30c-2-3p, hsa-miR-30d-3p, hsa-miR-30e-3p, hsa-miR-3143, hsa-miR-3191-5p, hsa-miR-3199, hsa-miR-32-5p, hsa-miR-3200-5p, hsa-miR-326, hsa-miR-330-5p, hsa-miR-335-3p, hsa-miR-339-5p, hsa-miR-33a-5p, hsa-miR-33b-3p, hsa-miR-33b-5p, hsa-miR-34a-5p,
hsa-miR-3529-3p, hsa-miR-361-5p, hsa-miR-363-3p, hsa-miR-365a-5p, hsa-miR-365b-5p, hsa-miR-3662, hsa-miR-367-3p, hsa-miR-3688-3p, hsa-miR-3689a-3p, hsa-miR-3689b-3p, hsa-miR-3689c, hsa-miR-370-3p, hsa-miR-374a-3p, hsa-miR-3978, hsa-miR-425-3p, hsa-miR-4257, hsa-miR-4261, hsa-miR-4262, hsa-miR-4279, hsa-miR-4418, hsa-miR-4445-5p, hsa-miR-4450, hsa-miR-4452, hsa-miR-4458, hsa-miR-4477a,
hsa-miR-4494, hsa-miR-4500, hsa-miR-4670-3p, hsa-miR-4720-3p, hsa-miR-4727-3p, hsa-miR-4738-3p, hsa-miR-4775, hsa-miR-4782-3p, hsa-miR-4796-3p, hsa-miR-4804-3p, hsa-miR-484, hsa-miR-485-5p, hsa-miR-490-3p, hsa-miR-490-5p, hsa-miR-491-5p, hsa-miR-493-5p, hsa-miR-495-3p, hsa-miR-499b-5p, hsa-miR-5003-3p, hsa-miR-506-5p, hsa-miR-508-3p, hsa-miR-509-3-5p, hsa-miR-509-5p, hsa-miR-513b-5p, hsa-miR-518c-5p,
hsa-miR-543, hsa-miR-548ah-3p, hsa-miR-548am-3p, hsa-miR-548ar-3p, hsa-miR-548b-3p, hsa-miR-548o-3p, hsa-miR-5681b, hsa-miR-5705, hsa-miR-591, hsa-miR-627-3p, hsa-miR-629-3p, hsa-miR-633, hsa-miR-648, hsa-miR-6502-3p, hsa-miR-670-3p, hsa-miR-6760-5p, hsa-miR-6764-3p, hsa-miR-6766-3p, hsa-miR-6771-5p, hsa-miR-6779-5p, hsa-miR-6780a-5p, hsa-miR-6788-5p, hsa-miR-6824-3p, hsa-miR-6830-3p, hsa-miR-6847-5p,
hsa-miR-6857-5p, hsa-miR-6869-5p, hsa-miR-6878-5p, hsa-miR-7112-5p, hsa-miR-760, hsa-miR-8052, hsa-miR-887-5p, hsa-miR-892c-5p, hsa-miR-92a-3p, hsa-miR-92b-3p, hsa-miR-98-5p

microRNA set: negative regulation of double-strand break repair via nonhomologous end joining (GO:2001033)
